muscular disease
Caenorhabditis elegans, Alliance of Genome Resources disease annotations

A musculoskeletal system disease that affects the muscles.

Identifier: DOID:0080000
Synonyms: muscle disorder; muscle disorders; muscular diseases
Parent terms: is a musculoskeletal system disease; is a neuromuscular disease
Child terms with annotated genes: Gamstorp-Wohlfart syndrome (1); Chanarin-Dorfman syndrome (4); very long chain acyl-CoA dehydrogenase deficiency (1); Ehlers-Danlos syndrome kyphoscoliotic type 2 (1); arthrogryposis multiplex congenita (57); familial periodic paralysis (4); diaphragm disease (41); systemic primary carnitine deficiency disease (5); myotonic disease (17); fibromyalgia (7); muscle tissue disease (395); chronic fatigue syndrome (12); Rhabdomyolysis (4); Muscle Rigidity (20); Myalgia (1); Musculoskeletal Pain (1); Muscle Weakness (9); Contracture (31); Muscle Spasticity (24); tendinitis (3)
Further genes annotated only to more specific terms: 518
Evidence codes: IEA electronic annotation; IMP mutant phenotype

Associated genes (81):
- cpr-8 (Peptidase C1A papain C-terminal domain-containing protein): marker via orthology, IEA based on Ctsb (Rno)
- cyp-35A4 (CYtochrome P450 family): implicated via orthology, IEA based on CYP2C8 (Hsa)
- cyp-33D1 (CYtochrome P450 family): implicated via orthology, IEA based on CYP2C8 (Hsa)
- sulp-5 (STAS domain-containing protein): implicated via orthology, IEA based on SLC26A2 (Hsa)
- cyp-33C3 (CYtochrome P450 family): implicated via orthology, IEA based on CYP2C8 (Hsa)
- W07B8.4 (Peptidase C1A papain C-terminal domain-containing protein): marker via orthology, IEA based on Ctsb (Rno)
- cyp-33C2 (CYtochrome P450 family): implicated via orthology, IEA based on CYP2C8 (Hsa)
- mct-4 (MFS domain-containing protein;Major facilitator superfamily (MFS) profile domain-containing protein): implicated via orthology, IEA based on SLC16A1 (Hsa)
- srp-2 (Serpin domain-containing protein): implicated via orthology, IEA based on SERPING1 (Hsa)
- cyp-33C6 (CYtochrome P450 family): implicated via orthology, IEA based on CYP2C8 (Hsa)
- cyp-33C5 (CYtochrome P450 family): implicated via orthology, IEA based on CYP2C8 (Hsa)
- tbg-1 (Tubulin gamma chain): implicated via orthology, IEA based on TUBG1 (Hsa)
- cpr-6 (Cathepsin B-like cysteine proteinase 6): marker via orthology, IEA based on Ctsb (Rno)
- cpr-5 (Cathepsin B-like cysteine proteinase 5): marker via orthology, IEA based on Ctsb (Rno)
- cyp-34A7 (CYtochrome P450 family): implicated via orthology, IEA based on CYP2C8 (Hsa)
- sulp-2 (STAS domain-containing protein): implicated via orthology, IEA based on SLC26A2 (Hsa)
- glb-34 (Globin domain-containing protein): marker via orthology, IEA based on Mb (Rno)
- cyp-33C9 (CYtochrome P450 family): implicated via orthology, IEA based on CYP2C8 (Hsa)
- F15E6.6 (Xanthine dehydrogenase): marker via orthology, IEA based on Xdh (Rno)
- srp-6 (Serpin domain-containing protein): implicated via orthology, IEA based on SERPING1 (Hsa)
- hmgr-1 (3-hydroxy-3-methylglutaryl coenzyme A reductase): implicated via orthology, IEA based on HMGCR (Hsa)
- cyp-35A5 (CYtochrome P450 family): implicated via orthology, IEA based on CYP2C8 (Hsa)
- cyp-36A1 (putative cytochrome P450 CYP36A1): implicated via orthology, IEA based on CYP2C8 (Hsa)
- cyp-34A9 (CYtochrome P450 family): implicated via orthology, IEA based on CYP2C8 (Hsa)
- cyp-35D1 (putative cytochrome P450 cyp-35D1): implicated via orthology, IEA based on CYP2C8 (Hsa)
- cyp-33C12 (CYtochrome P450 family): implicated via orthology, IEA based on CYP2C8 (Hsa)
- sulp-4 (STAS domain-containing protein): implicated via orthology, IEA based on SLC26A2 (Hsa)
- cyp-34A1 (CYtochrome P450 family): implicated via orthology, IEA based on CYP2C8 (Hsa)
- cpr-4 (Cathepsin B-like cysteine proteinase 4): marker via orthology, IEA based on Ctsb (Rno)
- cyp-33C11 (CYtochrome P450 family): implicated via orthology, IEA based on CYP2C8 (Hsa)
- cyp-34A5 (CYtochrome P450 family): implicated via orthology, IEA based on CYP2C8 (Hsa)
- cyp-35B3 (CYtochrome P450 family): implicated via orthology, IEA based on CYP2C8 (Hsa)
- cpt-2 (Calponin-homology (CH) domain-containing protein;Choline/carnitine acyltransferase domain-containing protein): implicated via orthology, IEA based on CPT2 (Hsa)
- cyp-33B1 (CYtochrome P450 family): implicated via orthology, IEA based on CYP2C8 (Hsa)
- cyp-33C7 (CYtochrome P450 family): implicated via orthology, IEA based on CYP2C8 (Hsa)
- cpr-9 (Peptidase C1A papain C-terminal domain-containing protein): marker via orthology, IEA based on Ctsb (Rno)
- mct-6 (Major facilitator superfamily (MFS) profile domain-containing protein): implicated via orthology, IEA based on SLC16A1 (Hsa)
- cyp-35C1 (CYtochrome P450 family): implicated via orthology, IEA based on CYP2C8 (Hsa)
- pod-2 (acetyl-CoA carboxylase;biotin carboxylase): implicated, IMP PMID:34407398
- F32H5.1 (Peptidase C1A papain C-terminal domain-containing protein): marker via orthology, IEA based on Ctsb (Rno)
- cpr-3 (Cathepsin B-like cysteine proteinase 3): marker via orthology, IEA based on Ctsb (Rno)
- cyp-34A10 (CYtochrome P450 family): implicated via orthology, IEA based on CYP2C8 (Hsa)
- cyp-35A2 (CYtochrome P450 family): implicated via orthology, IEA based on CYP2C8 (Hsa)
- cyp-34A2 (CYtochrome P450 family): implicated via orthology, IEA based on CYP2C8 (Hsa)
- sca-1 (Calcium-transporting ATPase): implicated via orthology, IEA based on ATP2A2 (Hsa)
- Y43C5A.2 (Fibrinogen C-terminal domain-containing protein): implicated via orthology, IEA based on TNR (Hsa)
- cyp-33E1 (CYtochrome P450 family): implicated via orthology, IEA based on CYP2C8 (Hsa)
- cpr-1 (Gut-specific cysteine proteinase): marker via orthology, IEA based on Ctsb (Rno)
- ampd-1 (AMP deaminase): implicated via orthology, IEA based on AMPD3 (Hsa)
- cyp-35A1 (CYtochrome P450 family): implicated via orthology, IEA based on CYP2C8 (Hsa)
- cyp-35B2 (CYtochrome P450 family): implicated via orthology, IEA based on CYP2C8 (Hsa)
- cpr-2 (Peptidase C1A papain C-terminal domain-containing protein): marker via orthology, IEA based on Ctsb (Rno)
- cyp-33C4 (CYtochrome P450 family): implicated via orthology, IEA based on CYP2C8 (Hsa)
- nmt-1 (Glycylpeptide N-tetradecanoyltransferase;putative glycylpeptide N-tetradecanoyltransferase): implicated, IMP PMID:34407398
- xdh-1 (xanthine dehydrogenase): marker via orthology, IEA based on Xdh (Rno)
- gad-3 (putative aldehyde oxidase gad-3): marker via orthology, IEA based on Xdh (Rno)
- mct-5 (Major facilitator superfamily (MFS) profile domain-containing protein): implicated via orthology, IEA based on SLC16A1 (Hsa)
- tpa-1 (Protein kinase C-like 1): marker via orthology, IEA based on Prkcd (Rno)
- cyp-33A1 (CYtochrome P450 family): implicated via orthology, IEA based on CYP2C8 (Hsa)
- ina-1 (Integrin alpha ina-1): implicated via orthology, IEA based on ITGA7 (Hsa)
- cyp-33E2 (CYtochrome P450 family): implicated via orthology, IEA based on CYP2C8 (Hsa)
- octr-1 (G-protein coupled receptors family 1 profile domain-containing protein): marker via orthology, IEA based on Adra2a (Rno)
- cyp-35A3 (CYtochrome P450 family): implicated via orthology, IEA based on CYP2C8 (Hsa)
- csq-1 (Calsequestrin): implicated via orthology, IEA based on CASQ1 (Hsa)
- cyp-34A6 (CYtochrome P450 family): implicated via orthology, IEA based on CYP2C8 (Hsa)
- cyp-34A8 (CYtochrome P450 family): implicated via orthology, IEA based on CYP2C8 (Hsa)
- cyp-35B1 (CYtochrome P450 family): implicated via orthology, IEA based on CYP2C8 (Hsa)
- hlh-1 (Myoblast determination protein 1 homolog): implicated via orthology, IEA based on Myod1 (Rno) | marker via orthology, IEA based on Myog (Rno)
- unc-89 (Muscle M-line assembly protein unc-89): implicated via orthology, IEA based on OBSCN (Hsa)
- cyp-33D3 (CYtochrome P450 family): implicated via orthology, IEA based on CYP2C8 (Hsa)
- sulp-3 (Sulfate permease family protein 3): implicated via orthology, IEA based on SLC26A2 (Hsa)
- fasn-1 (Fatty acid synthase): implicated, IMP PMID:34407398
- dach-1 (CYtochrome P450 family): implicated via orthology, IEA based on CYP2C8 (Hsa)
- srp-7 (Serpin domain-containing protein): implicated via orthology, IEA based on SERPING1 (Hsa)
- apg-1 (AP-1 complex subunit gamma): implicated via orthology, IEA based on AP1G1 (Hsa)
- cyp-33C1 (CYtochrome P450 family): implicated via orthology, IEA based on CYP2C8 (Hsa)
- glb-14 (Globin domain-containing protein): marker via orthology, IEA based on Mb (Rno)
- cyp-23A1 (CYtochrome P450 family): implicated via orthology, IEA based on CYP2C8 (Hsa)
- cyp-33C8 (CYtochrome P450 family): implicated via orthology, IEA based on CYP2C8 (Hsa)
- srp-8 (Serpin domain-containing protein): implicated via orthology, IEA based on SERPING1 (Hsa)
- ketn-1 (Kettin homolog): implicated via orthology, IEA based on OBSCN (Hsa)
